Organism: Homo sapiens
Source: DisGeNET, all sources
Class: Neoplastic Process

Score below 0.1, mostly text-mined (16):
ARID1A, IDH1, TP53, PBRM1, ALB, CDKN2A, ERBB2, EZH2, FBN2, FGFR2, KRAS, LIF, MTHFR, NCAM1, PTEN, PROM1

Disease: Cholangiolocellular Carcinoma
UMLS: C1516490
